PD228592
Homo sapiens, Probes & Drugs

Targets (7):
- TSHR (thyroid stimulating hormone receptor): biochemical pActivity 4.8
- GFER (growth factor, augmenter of liver regeneration): biochemical pActivity 5.93
- CYP3A4 (cytochrome P450 family 3 subfamily A member 4): biochemical pActivity 4.75
- MAPT (microtubule associated protein tau): biochemical pActivity 4.5
- CYP1A2 (cytochrome P450 family 1 subfamily A member 2): biochemical pActivity 5.7
- CYP2C9 (cytochrome P450 family 2 subfamily C member 9): biochemical pActivity 4.95
- CYP2C19 (cytochrome P450 family 2 subfamily C member 19): biochemical pActivity 5.05
